# znf-207 (BED-type domain-containing protein)

Organism: Caenorhabditis elegans
Source: GTRD 18.06
Method: at least one ChIP-seq meta-cluster of the factor in the promoter, -1000 to +100 bp from the transcription start site

Bound genes (69):
atad-3, C17C3.22, nrde-2, Y24D9A.9, C51F7.4, lig-4, ifet-1, Y17G9B.5, nspc-17, pro-1, pck-2, C07H6.2, T03F7.14, rpl-7A, T27A3.9, ins-39, rps-3A, akap-17A, C53B7.8, C17C3.23, ntl-11, set-21, D1046.6, cdc-48.1, ZK265.10,
21ur-14449, tasp-1, rpl-15, ZK994.7, Y23H5B.7, mog-4, kel-3, Y23H5B.10, F48A11.4, C06A1.9, C51F7.3, F56F3.11, dnj-28, sre-23, cox-5A, supr-1, ZK994.t2, K11H12.13, K07D4.2, C18A11.13, T03F7.8, cnk-1, K01G5.10, rpl-18A, C27H6.5,
F56F3.10, D1046.t1, K11H12.12, F44E5.4, D1046.11, cyc-2.1, T27A3.12, T27A8.8, Y24D9A.10, F44E5.5, K11H12.8, F56G4.6, mtcu-2, cct-8, Y55F3AR.2, Y39B6A.43, F47G6.t1, F30H5.4, wbp-4
